# PMC10363146-41598 2023 38681 MOESM1 ESM.pdf-327-RLF RLF

Organism: Homo sapiens
Source: Enrichr library Rummagene transcription factors
Set type: gene sets mined from supplementary tables of open-access papers
Resource: https://rummagene.com/

Genes (26):
- AATF (apoptosis antagonizing transcription factor)
- ACBD3 (acyl-CoA binding domain containing 3)
- ATF7 (activating transcription factor 7)
- ATP2B4 (ATPase plasma membrane Ca2+ transporting 4)
- BTBD19 (BTB domain containing 19)
- CCNYL1 (cyclin Y like 1)
- CCNYL2 (cyclin Y like 2 (pseudogene))
- CCNYL3 (cyclin Y like 3 (pseudogene))
- CMIP (c-Maf inducing protein)
- COLGALT1 (collagen beta(1-O)galactosyltransferase 1)
- EHD2 (EH domain containing 2)
- ELMO1 (engulfment and cell motility 1)
- EPC1 (enhancer of polycomb 1)
- FCN1 (ficolin 1)
- FCN2 (ficolin 2)
- GLIPR1 (GLI pathogenesis related 1)
- IL10 (interleukin 10)
- LBR (lamin B receptor)
- LHX8 (LIM homeobox 8)
- LIF (LIF interleukin 6 family cytokine)
- PRRC2C (proline rich coiled-coil 2C)
- RAD51B (RAD51 paralog B)
- SAMSN1 (SAM domain, SH3 domain and nuclear localization signals 1)
- SFXN3 (sideroflexin 3)
- SIRPA (signal regulatory protein alpha)
- STAB1 (stabilin 1)

Study: PMC10363146
